Set: abnormality of pancreas morphology
Species: Homo sapiens
Database: Harmonizome dataset HPO Gene-Disease Associations
Link: http://compbio.charite.de/hpoweb/showterm?id=HP:0012090
Set type: phenotype
Association: gene-phenotype associations by mapping disease genes to disease phenotypes
Measurement: association by data aggregation

Genes (42):
GATA6, EIF2AK3, KCNAB2, RECQL4, MKS1, PRPS1, RPGRIP1L, DYNC2I1, SKI, TCTN2, HNF1B, PRSS1, CDKN1C, TMEM231, CC2D2A, PDX1, B9D2, ASXL1, RBM8A, PKHD1, CEP290, TMEM67, H19, FOXF1, XPNPEP3,
OFD1, RPGRIP1, TMEM216, LHX1, RARB, NPHP3, GABRD, VHL, PRDM16, SPINK1, STRA6, WDPCP, NEK1, NSD1, B9D1, MYCN, KCNQ1OT1
